# D-lactate dehydrogenase (FAD) activity

Organism: Caenorhabditis elegans
Source: Gene Ontology annotations
Aspect: molecular function
Evidence codes: IEA electronic annotation

Catalysis of the reaction: (R)-lactate + FAD + H+ = FADH2 + pyruvate.

Genes annotated directly (1):
- F32D8.12 (D-lactate dehydrogenase (cytochrome)): enables, IEA

Identifier: GO:0140170
Parent terms: is a D-lactate dehydrogenase activity
